Relations of Homo sapiens HMGN2P46 in MSigDB transcription factor motif sets, through Pathway Commons

HMGN2P46 has its expression controlled by MEF2A; MEIS1; MYB; MYOD1.